Organism: Homo sapiens
Source: DISEASES (Jensen lab), knowledge channel; confidence from 1 to 5

Genes annotated directly (6):
- ACTB (actin beta): confidence 2, AmyCo
- ACTG1 (actin gamma 1): confidence 2, AmyCo
- KRT1 (keratin 1): confidence 4, AmyCo
- KRT14 (keratin 14): confidence 4, AmyCo
- KRT5 (keratin 5): confidence 4, AmyCo
- LGALS7 (galectin 7): confidence 2, AmyCo

Term: seborrheic keratosis
Benign eccrine poromas that present as multiple oval, brown-to-black plaques, located mostly on the chest and back. The age of onset is usually in the fourth or fifth decade.
Identifier: DOID:6498
Synonyms: keratosis seborrheica; seborrheic keratoses
Parent terms: is a keratosis; is a acanthoma; is a skin benign neoplasm
